Curated gene-disease associations, DisGeNET
Organism: Homo sapiens

PARKINSON DISEASE 4, AUTOSOMAL DOMINANT LEWY BODY (disorder): SNCA
PARKINSON DISEASE 5, AUTOSOMAL DOMINANT: UCHL1
PARKINSON DISEASE 7, AUTOSOMAL RECESSIVE EARLY-ONSET: PARK7
PARKINSON DISEASE 8 (disorder): LRRK2
PARKINSON DISEASE, MITOCHONDRIAL (disorder): TRNT, FMC1
PARKINSONISM WITH SPASTICITY, X-LINKED: ATP6AP2
PARKINSONISM-DYSTONIA, INFANTILE, 1: SLC6A3
PARKINSONISM-DYSTONIA, INFANTILE, 2: SLC18A2
PAROXYSMAL EXTREME PAIN DISORDER: SCN9A, SCN10A, SCN11A
PAROXYSMAL NOCTURNAL HEMOGLOBINURIA 1: PIGA
PAROXYSMAL NOCTURNAL HEMOGLOBINURIA 2: PIGT
PARTIAL LIPODYSTROPHY, CONGENITAL CATARACTS, AND NEURODEGENERATION SYNDROME: CAV1
PATENT DUCTUS ARTERIOSUS 3: PRDM6
PEELING SKIN SYNDROME 3: CHST8, FLG2
PEELING SKIN SYNDROME 4: CSTA
PEELING SKIN SYNDROME 5: SERPINB8
PEELING SKIN SYNDROME 6: FLG2, CHST8
PEELING SKIN WITH LEUKONYCHIA, ACRAL PUNCTATE KERATOSES, CHEILITIS, AND KNUCKLE PADS: CAST
PEHO syndrome: ZNHIT3, KIF1A, CCDC88A
PELGER-HUET ANOMALY WITH MILD SKELETAL ANOMALIES: LBR
PERIODIC FEVER, MENSTRUAL CYCLE-DEPENDENT: HTR1A
PERIPHERAL NEUROPATHY, AUTOSOMAL RECESSIVE, WITH OR WITHOUT IMPAIRED INTELLECTUAL DEVELOPMENT: MCM3AP
PERIPHERAL NEUROPATHY, MYOPATHY, HOARSENESS, AND HEARING LOSS: MYH14
PERIVENTRICULAR NODULAR HETEROTOPIA 6: ERMARD
PERIVENTRICULAR NODULAR HETEROTOPIA 7: NEDD4L
PERIVENTRICULAR NODULAR HETEROTOPIA 8: ARF1
PEROXISOMAL FATTY ACYL-CoA REDUCTASE 1 DISORDER: FAR1
PEROXISOME BIOGENESIS DISORDER 10A (ZELLWEGER): PEX3
PEROXISOME BIOGENESIS DISORDER 10B: PEX3
PEROXISOME BIOGENESIS DISORDER 11A (ZELLWEGER): PEX13
PEROXISOME BIOGENESIS DISORDER 11B: PEX13
PEROXISOME BIOGENESIS DISORDER 12A (ZELLWEGER): PEX19
PEROXISOME BIOGENESIS DISORDER 13A (ZELLWEGER): PEX14
PEROXISOME BIOGENESIS DISORDER 14B: PEX11B
PEROXISOME BIOGENESIS DISORDER 2A (ZELLWEGER): PEX5
PEROXISOME BIOGENESIS DISORDER 3A (ZELLWEGER): PEX12
PEROXISOME BIOGENESIS DISORDER 4A (ZELLWEGER): PEX6
PEROXISOME BIOGENESIS DISORDER 4B: PEX6
PEROXISOME BIOGENESIS DISORDER 5A (ZELLWEGER): PEX2
PEROXISOME BIOGENESIS DISORDER 5B: PEX2
